Organism: Homo sapiens
Source: IntOGen compendium of mutational cancer drivers

Drivers (16):
- NF1 (neurofibromin 1): loss of function, (4% of 91 samples, TCGA_WXS_ACC)
- TP53 (tumor protein p53): loss of function, (15% of 91 samples, TCGA_WXS_ACC)
- SETBP1 (SET binding protein 1): activating, (3% of 91 samples, TCGA_WXS_ACC)
- PRKAR1A (protein kinase cAMP-dependent type I regulatory subunit alpha): loss of function, (2% of 91 samples, TCGA_WXS_ACC)
- KMT2C (lysine methyltransferase 2C): loss of function, (3% of 91 samples, TCGA_WXS_ACC)
- ZNRF3 (zinc and ring finger 3): loss of function, (4% of 91 samples, TCGA_WXS_ACC)
- DAXX (death domain associated protein): loss of function, (3% of 91 samples, TCGA_WXS_ACC)
- MEN1 (menin 1): loss of function, (7% of 91 samples, TCGA_WXS_ACC)
- BCOR (BCL6 corepressor): loss of function, (2% of 91 samples, TCGA_WXS_ACC)
- KMT2A (lysine methyltransferase 2A): activating, (3% of 91 samples, TCGA_WXS_ACC)
- RB1 (RB transcriptional corepressor 1): loss of function, (2% of 91 samples, TCGA_WXS_ACC)
- ATRX (ATRX chromatin remodeler): loss of function, (15% of 20 samples, STJUDE_WGS_D_ACC_2018); (38% of 8 samples, PEDCBIOP_WXS_ACC_PRY); 1 more
- CTNNB1 (catenin beta 1): activating, (15% of 20 samples, STJUDE_WGS_D_ACC_2018); (25% of 8 samples, PEDCBIOP_WXS_ACC_PRY); 1 more
- TNC (tenascin C): activating, (10% of 20 samples, STJUDE_WGS_D_ACC_2018)
- POLE (DNA polymerase epsilon, catalytic subunit): activating, (2% of 91 samples, TCGA_WXS_ACC)
- FAT4 (FAT atypical cadherin 4): loss of function, (5% of 91 samples, TCGA_WXS_ACC)

Gene list: Driver genes in ACC
Parent terms: is a Cancer driver genes, all tumour types
